Organism: Homo sapiens
Source: MSigDB 2026.2.Hs, BioCarta pathways

Members (11):
EGF EGFR MAP2K1 MAP3K1 MAPK14 NCOR2 RARA RXRA THRA THRB ZBTB16

Gene set: BIOCARTA_EGFR_SMRTE_PATHWAY
Map Kinase Inactivation of SMRT Corepressor. Corepressors are coregulators that interact with transcriptional silencers in a variety of pathways such as cell proliferation, differentiation and apoptosis. Abnormal corepressor-silencer interactions have been implicated in a variety of human disease pathways including several types of leukemia. The regulation of the SMRT corepressor via the p38 and Mek-1 Kinase pathway is shown in this diagram. The EFG receptor represents one mechanism by which SMRT function is inhibited by the tyrosine kinase signaling pathway. The MEKK1 and p38 pathways are activated by EGF resulting in cross-regulation of SMRT. The induction of SMRT phosphorylation by each pathway is shown, causing SMRT to unbind from the transcription factor complexes represented by RXR, RAR, T3R and PLZF.
